# CDC7 (cell division cycle 7)

Organism: Homo sapiens
Source: KEA3, HIPPIE library
Content: binding partners from HIPPIE

Interacting proteins (36):
- XPO1 (exportin 1)
- ORC6 (origin recognition complex subunit 6)
- CILK1 (ciliogenesis associated kinase 1)
- DBF4B (DBF4B-CDC7 kinase regulatory subunit)
- PAF1 (PAF1 component of Paf1/RNA polymerase II complex)
- CDK2 (cyclin dependent kinase 2)
- CDKN1A (cyclin dependent kinase inhibitor 1A)
- EGLN3 (egl-9 family hypoxia inducible factor 3)
- KMT2E (lysine methyltransferase 2E (inactive))
- MCM6 (minichromosome maintenance complex component 6)
- MCM4 (minichromosome maintenance complex component 4)
- MCM5 (minichromosome maintenance complex component 5)
- RIPK4 (receptor interacting serine/threonine kinase 4)
- CPAP (centrosome assembly and centriole elongation protein)
- ORC1 (origin recognition complex subunit 1)
- MCM2 (minichromosome maintenance complex component 2)
- RAD18 (RAD18 E3 ubiquitin protein ligase)
- CDC7 (cell division cycle 7)
- DBF4 (DBF4-CDC7 kinase regulatory subunit)
- CHAF1A (chromatin assembly factor 1 subunit A)
- MCM3 (minichromosome maintenance complex component 3)
- MCM7 (minichromosome maintenance complex component 7)
- CDK9 (cyclin dependent kinase 9)
- CLSPN (claspin)
- GPT (glutamic--pyruvic transaminase)
- APP (amyloid beta precursor protein)
- SOCS6 (suppressor of cytokine signaling 6)
- DIAPH1 (diaphanous related formin 1)
- MCMBP (minichromosome maintenance complex binding protein)
- CDK4 (cyclin dependent kinase 4)
- IFT122 (intraflagellar transport 122)
- TOB1 (transducer of ERBB2, 1)
- MCM10 (minichromosome maintenance 10 replication initiation factor)
- MAPK6 (mitogen-activated protein kinase 6)
- ORC5 (origin recognition complex subunit 5)
- GRHPR (glyoxylate and hydroxypyruvate reductase)
